microRNA set: positive regulation of interleukin-1 production
Species: Homo sapiens
Database: miEAA, miRPathDB GO Biological process mature

microRNAs (2):
hsa-miR-223-3p, hsa-miR-10a-5p
